Organism: Homo sapiens
Source: Enrichr library HuBMAP ASCTplusB augmented 2022
Set type: marker genes of a cell type
Resource: https://hubmapconsortium.github.io/ccf-asct-reporter/

Genes (103):
RP11-272M24.2, RP11-286H14.1, RP11-272G22.2, RP11-291O7.1, PECAM1, RP11-274E7.1, RP11-289K10.1, CLDN5, RP11-293B20.2, RP11-293B7.1, RP11-290L1.6, RP11-274B21.12, RP11-274B21.3, RP11-288G3.3, RP11-294C11.10, RP11-282M16.1, RP11-291C6.1, RP11-274B21.2, RP11-290H9.2, RP11-285M22.2, RP11-270C12.3, RP11-272G22.1, RP11-293A21.2, RP11-284L19.1, RP11-287D1.3,
RP11-270F18.2, RP11-281B1.2, RP11-274B21.5, RP11-293D9.2, RP11-274J15.2, RP11-288G3.4, RP11-289A15.1, SELE, RP11-288D15.1, RP11-271K11.5, RP11-272J7.6, RP11-272L13.2, RP11-290P14.2, RP11-273P3.1, RP11-274E7.2, RP11-291L22.9, RP11-281P11.1, RP11-270L13.1, RP11-284B18.3, RP11-285A15.1, RP11-289I10.2, RP11-294C11.1, RP11-274B21.1, RP11-294C11.11, RP11-281H11.2,
RP11-291L19.1, RP11-271C24.3, RP11-290I21.2, RP11-290L7.5, RP11-288C17.3, RP11-293F5.8, RP11-288H12.3, RP11-289I10.3, RP11-290D2.5, RP11-274B21.13, RP11-292K15.1, RP11-284H12.1, RP11-281O15.5, RP11-270B14.1, RP11-289E15.1, RP11-294C11.3, RP11-286N22.8, RP11-274B21.4, RP11-271K11.6, RP11-290O12.1, RP11-290L1.7, RP11-281O15.7, RP11-274E6.1, RP11-288K12.1, RP11-292K15.2,
RP11-270M14.1, RP11-293G6__B.8, RP11-291H24.1, RP11-293K19.1, RP11-28O3.1, RP11-272L13.4, RP11-283C24.2, RP11-286H14.4, RP11-287J9.1, RP11-293I14.2, RP11-282M24.1, RP11-28P17.3, RP11-288E14.2, RP11-287F9.1, RP11-292I17.1, RP11-281O15.2, RP11-281J9.1, RP11-288C17.1, RP11-28B23.1, RP11-290L1.4, RP11-286H14.2, RP11-274B18.3, RP11-271K11.1, RP11-272P10.3, RP11-272G22.3,
RP11-286B5.1, RP11-292B8.2, RP11-290L7.3

Set: Endothelial Cell Of ureter - Ureter
